Curated Gene Ontology annotations of one organism
Evidence codes: IPI physical interaction; ISS sequence or structural similarity

cytoplasm (cellular component, GO:0005737)
- RPL5 (Large ribosomal subunit protein uL18): located in, ISS
- RPS21 (Small ribosomal subunit protein eS21): located in, ISS

nucleus (cellular component, GO:0005634)
- RPL5: located in, ISS

rough endoplasmic reticulum (cellular component, GO:0005791)
- RPS21: located in, ISS

identical protein binding (molecular function, GO:0042802)
- silicaa-g (Silicatein alpha): enables, IPI with UniProtKB:Q2MEV3 PMID:21284806; enables, IPI with UniProtKB:Q2MEV3 PMID:23398942

JNK cascade (biological process, GO:0007254)
- JNK (Stress-activated protein kinase JNK): involved in, ISS

Organism: Suberites domuncula
